LGALS9B (Homo sapiens): relations recorded in curated interaction databases

LGALS9B interacts with ABCB1 (BioGRID) [PMID 33961781]; ABCC4 (BioGRID) [PMID 33961781]; ABI2 (IntAct/BioGRID) [PMID 32296183]; ADCY6 (BioGRID) [PMID 33961781]; ADCY9 (BioGRID) [PMID 33961781]; ALCAM (BioGRID) [PMID 33961781]; ANO6 (BioGRID) [PMID 33961781]; APPL2 (IntAct) [PMID 25814554]; ATG9A (BioGRID) [PMID 33961781]; ATP13A3 (BioGRID) [PMID 33961781]; ATP2B3 (BioGRID) [PMID 33961781]; ATP2B4 (BioGRID) [PMID 33961781]; ATPAF2 (IntAct/BioGRID) [PMID 32296183]; CLCN3 (BioGRID) [PMID 33961781]; CLCN5 (BioGRID) [PMID 33961781]; CLCN7 (BioGRID) [PMID 33961781]; DAB1 (IntAct/BioGRID) [PMID 25416956]; DDX3Y (BioGRID) [PMID 33961781]; HNRNPA1L2 (BioGRID) [PMID 33961781]; LGALS9 (IntAct/BioGRID) [PMID 26186194, 28514442, 33961781]; LNPEP (BioGRID) [PMID 33961781]; LONRF1 (IntAct/BioGRID) [PMID 32296183]; LRRC8A (BioGRID) [PMID 33961781]; LUM (BioGRID) [PMID 33961781]; MFAP3 (BioGRID) [PMID 33961781].
LGALS9B interacts with MRC2 (BioGRID) [PMID 33961781]; NLRP12 (IntAct) [PMID 32226298]; NTAQ1 (IntAct/BioGRID) [PMID 32296183]; PBK (IntAct/BioGRID) [PMID 26186194, 28514442, 33961781]; PHYHD1 (BioGRID) [PMID 33961781]; PRTFDC1 (IntAct/BioGRID) [PMID 25416956]; PTPRA (BioGRID) [PMID 33961781]; QARS1 (IntAct/BioGRID) [PMID 32296183]; RRAGB (BioGRID) [PMID 33961781]; RRAGC (BioGRID) [PMID 33961781]; SLC12A2 (BioGRID) [PMID 33961781]; SLC12A4 (BioGRID) [PMID 33961781]; SLC12A6 (BioGRID) [PMID 33961781]; SLC12A7 (BioGRID) [PMID 33961781]; SLC26A2 (BioGRID) [PMID 33961781]; SLC30A1 (BioGRID) [PMID 33961781]; SLC4A2 (BioGRID) [PMID 33961781]; SLC4A7 (BioGRID) [PMID 33961781]; SLC7A2 (BioGRID) [PMID 33961781]; SLC9A6 (BioGRID) [PMID 33961781]; WWP2 (IntAct/BioGRID) [PMID 25416956, 29892012, 31515488].